TFCP2 (transcription factor CP2)
Homo sapiens, ChEA3 tissue library, lung

Content: genes co-expressed with the factor in samples of this tissue

Co-expressed genes (300):
NUCLEOLIN SMARCD1 NOLC1 TTC27 EIF4G2 MYBBP1A DROSHA HNRNPM TFB2M SYNCRIP TAF15 ELAC2 PDCD11 LSM14B SUPT5H CPSF7 ZNF740 PTBP1 DPP3 PELP1 PRKCSH IPO4 UBTF MEF2D MANBAL
RANBP10 PIK3R4 RAB35 CLPTM1 LARP4 GOT2 CLUH SNRNP200 UTP3 HMGA1P8 CAD PRPF8 GCN1 FAF2 ZNHIT6 EWSR1 GOPC ZNF282 SAFB CDK11B COPG2 DNAJC11 NAT10 KHSRP PARS2
OCRL TAB1 DDX54 SF1 CBX1 PRRC2A U2AF2 MTHFD1 TSLIG3A MSH6 ARF3 HNRNPD KIAA0753 TTI1 POLR3B SLC5A6 HNRNPU PRPF19 DDX23 DHX37 NCOA5 AKAP1 UTP14A RAD23B DDX46
NSUN2 RTKN RUVBL1 HSPBP1 VARS1 DHX33 RP11-178D12.2 AP2B1 TEX261 SRSF1 STT3A ELK1 RP11-22B23.1 NMT1 HNRNPAB POM121 SPIN3 INCENP RNF121 EP400 MAP4K3 UBE3C HNRNPA2B1 TRAP1 ANP32A
LRPPRC PPIL2 SMG5 TOP1 ILF3 EIF5A ASXL2 HNRNPUL2-BSCL2 CHERP POLR1A UBALD1 TFAP2A SART3 YJEFN3 MSH2 SMPD4 TMEM214 YWHAG RP11-603B24.2 UBQLN4 CTPS1 NUDCD3 CCDC184 HROB RRS1
HIRA GOLGA5 EIF5B CDK8 EIF3A HNRNPK CNOT3 SLC25A13 MDC1 LARP1 TAF4 RETSAT DCTN1 PIAS3 GGA3 EIF4BP8 NONO CCAR2 DENR PUS7 STX16 TSR1 ANKRD52 LRRC73 GAR1
H2AX RAD54L KAT2A BCORL1 SMYD5 FAM168B NUP205 TRPC4AP RAB3A RNF31 QSOX2 LARS1 PPM1G PPAN NEMP1 BSG TRIM28 PES1 TMEM185B CHD3 PHKA1 NOP2 NOL6 SF3A2 ATXN2L
PEX5 SYMPK SLC39A9 BCL9 WDR35 NCAPD2 KMT5A RPRD1B CCNK PREPL AFG3L2 IPO7 PPRC1 DHX38 REXO4 NCAPG2 TIMELESS DYNC1LI2 TRAPPC14 RNF123 DDX31 GTF2IP23 HSPB1P1 DHX16 RRP1B
TNPO2 RAVER1 NDUFB4P1 KDM2A NCAPH MPP2 RP3-412A9.15 STK11IP WRAP53 ABRAXAS2 TM9SF4 SUZ12 HCFC1 RP4-682C21.2 DNMT1 JPT2 CASTOR2 RFC5 RALGAPB HSP90B1 ALDH4A1 NOL11 TUBA1C ORC1 LDOC1
FAM219A ACAD9 RPL6 SENP3 HNRNPUL2 MTFR1 XPO5 HNRNPA1P55 UPF1 C5orf15 ACIN1 CLASRP NDOR1 TWNK USP5 VAV2 DCAF15 ZNF142 TARBP2 PCDHB8 SERBP1 ZNF664 PPME1 ARCN1 POLR2A
MCIDAS CMTR1 ALDH1B1 TSLIG3B PTPN11 RPL7P59 CHTF18 WDR4 SRPK1 AAAS GBF1 AP3D1 FAN1 GTF2H4 PXN CCDC71 THAP10 UTP20 SRRT ENTR1 U2SURP CEP164 HNRNPL DCAF8 ARFGAP1
PTGES3 HDGF MAPKAP1 EDC4 MED1 METTL13 UCK2 GTF2A1 MMGT1 GANAB ZFP91 KLF16 ANKFY1 UNG JADE3 PIP5K1A UBP1 GEMIN4 STAU1 FUS FANCG MAST2 CKAP5 MED29 EIF4G1
